Complement component deficiency
Homo sapiens, Enrichr library Rare Diseases GeneRIF Gene Lists

Set type: genes associated with a disease
Resource: https://www.ncbi.nlm.nih.gov/gene/about-generif

Genes (44):
- ADAMTS13 (ADAM metallopeptidase with thrombospondin type 1 motif 13)
- BORCS7 (BLOC-1 related complex subunit 7)
- C1QA (complement C1q A chain)
- C1QBP (complement C1q binding protein)
- C2 (complement C2)
- C3 (complement C3)
- C3AR1 (complement C3a receptor 1)
- C4A (complement C4A (Chido/Rodgers blood group))
- C4B (complement C4B (Chido/Rodgers blood group))
- C5 (complement C5)
- C6 (complement C6)
- C7 (complement C7)
- C9 (complement C9)
- CCL2 (C-C motif chemokine ligand 2)
- CFB (complement factor B)
- CFH (complement factor H)
- CFHR1 (complement factor H related 1)
- CFHR3 (complement factor H related 3)
- CFP (complement factor properdin)
- COL18A1 (collagen type XVIII alpha 1 chain)
- CRP (C-reactive protein)
- CRYAB (crystallin alpha B)
- CYP21A1P (cytochrome P450 family 21 subfamily A member 1, pseudogene)
- CYP21A2 (cytochrome P450 family 21 subfamily A member 2)
- DMBT1 (deleted in malignant brain tumors 1)
- FCGR3B (Fc gamma receptor IIIb)
- MASP1 (MBL associated serine protease 1)
- MASP2 (MBL associated serine protease 2)
- MBL1P (mannose binding lectin 1, pseudogene)
- MBL2 (mannose binding lectin 2)
- MBL3P (mannose-binding lectin family member 3, pseudogene)
- MMP2 (matrix metallopeptidase 2)
- MMP9 (matrix metallopeptidase 9)
- PLCB3 (phospholipase C beta 3)
- PLTP (phospholipid transfer protein)
- PPARD (peroxisome proliferator activated receptor delta)
- PTX3 (pentraxin 3)
- SERPING1 (serpin family G member 1)
- TGFB1 (transforming growth factor beta 1)
- TSC1 (TSC complex subunit 1)
- TSC2 (TSC complex subunit 2)
- TUT1 (terminal uridylyl transferase 1, U6 snRNA-specific)
- VTN (vitronectin)
- VWF (von Willebrand factor)
